Organism: Homo sapiens
Source: Alliance of Genome Resources disease annotations
Evidence codes: IAGP association of genotype and phenotype

Associated genes (1):
- SPEF2 (sperm flagellar and cilia associated 2): implicated, IAGP

Disease: spermatogenic failure 43
A spermatogenic failure characterized by multiple morphologic abnormalities of the flagella resulting in absence of forward motility in spermatozoa and infertility that has material basis in homozygous or compound heterozygous mutation in the SPEF2 gene on chromosome 5p13.2.
Identifier: DOID:0111917
Synonyms: SPEF2-RELATED CONDITION; SPGF43
Parent terms: is a autosomal recessive disease; is a spermatogenic failure
